GO term: junctional sarcoplasmic reticulum membrane
Species: Bos taurus
Database: Gene Ontology annotations
Description: The part of the sarcoplasmic reticulum membrane that contains calcium release channels, is devoted to calcium release and is juxtaposed to transverse tubule membrane. The junctional sarcoplasmic reticulum membrane consists of the junctional region of the terminal cisterna membrane.
Identifier: GO:0014701
Parent terms: is a sarcoplasmic reticulum membrane
Aspect: cellular component
Evidence codes: IEA electronic annotation

Genes annotated directly (1):
- JPH1 (junctophilin 1): located in, IEA
